Organism: Homo sapiens
Source: ChEA3 tissue library, osteoblast
Content: genes co-expressed with the factor in samples of this tissue

Co-expressed genes (300):
PRKAR2A, CDYL2, OPA1, TNPO3, NOL10, RP11-598P20.3, UBE3C, SLC35B4, AGK, UTP20, SELENOI, AFG3L2, ACLY, RNGTT, GNAI3, AL022067.1, CDC42, ASTE1, SLC25A15, TAF2, SHLD2, JADE3, UBR1, POLR3B, CDC42SE2,
DLAT, ZNF443, CUL2, NSUN3, CAMSAP1, ZNF551, TAF5L, ENTPD7, ZNF57, TMED2, PIGW, ZNF92, URB2, MAGI3, COPA, FOXN2, MAPK6, TMTC3, RNF34, IQGAP1, TOMM70, NAA25, SLC25A13, SOAT1, CLTC,
BEND3, PPP4R1, IPO5, TATDN2P2, MSN, GALNT4, PRDM10, ACTR3, XPO4, CAP1, C9orf72, PWP1, B3GLCT, CCIN, PIGM, COPG1, KITLG, POLR1F, TPM4, PLEKHF2, GUF1, ZNF697, ACSL4, HEATR3, MAPK1,
CALM1, WDR3, ZBTB6, PBRM1, LEMD3, WDR36, UTP25, GRB10, NRAS, SND1, SLC25A32, COP1, OBI1, GNA13, NANP, ANKRD27, AGTPBP1, HOMER1, EDA, MTMR9, AMMECR1, SLC18A2, ZBTB39, EPRS1, ORC5,
XYLT1, FASTKD2, COPB1, ARPC5, C1orf74, ZNF14, POP1, RIF1, STK39, SRPRB, LINS1, ZBTB24, PANX1, SMARCAD1, HDLBP, SPTLC2, CHUK, CHD1, NUDT11, CCNY, RP11-73M18.2, CUL1, HEATR1, SEC23A, PANK3,
SACS, MYO5A, UBQLN1, KLHL8, DPY19L1, TMED8, RASA3, RP2, GLUD1, AMD1, DDX21, CEP170, ZNF518B, PAQR3, ZNF845, CDYL, LTN1, KIAA1549L, PUS7, ARCN1, SURF4, ZKSCAN2, CAPZA1, GJD4, ZNF644,
KALRN, FRMD6, USP13, YWHAG, CTC-359D24.3, DERL1, SCFD2, USP31, SRBD1, G3BP1, CLASP2, PURB, ZNF678, RBBP5, PDCD11, RPN1, CCNJ, RAB10, IBTK, GCN1, KAT14, ZNF813, FRYL, MED17, ZNF180,
ADNP2, MTMR12, KPNA3, SDAD1, RP11-529K1.3, ABHD17B, STAG1, BFAR, GZF1, OSTF1, EXOC5, CUL5, DNAJC3, LRRC58, GPATCH11, ZNF799, NLN, ZNF407, MACO1, PARN, TET2, NAA15, ELOA, FBXO45, NCBP1,
API5, ALG10, SNX12, SLC35D4, TMX2P1, GOLT1B, TMED7, ISY1-RAB43, EARS2, BZW1P2, DYRK2, OSBPL6, CEP120, STT3A, BMPR1B, TUBB3, NFATC2, ZBED4, UBASH3B, LIN54, FOCAD, PARG, GNPNAT1, RELCH, TLN1,
ACTR8, LARP4B, MCPH1, ARMC1, RP11-1267H10.2, ARHGAP42, SYNJ2, NAA50, TLCD3A, KIF1B, WDR1, FANCC, SHQ1, RIMBP3B, KCNQ5, MGAT2, ZNRF3, ALKBH8, MIEF1, TARS1, BAG5, CHM, SLC10A7, PAFAH1B2, BTBD7,
RP11-119D9.4, FBXO28, WDR47, EML1, TICAM2, ZNF35, ANO6, DHX9, BCAR3, KBTBD8, MSH3, MFAP3, PIP4K2A, GAPVD1, WNK3, AGPS, RNF216, YWHAH, ZNF627, TMEM181, DDX18, PACSIN2, IPPK, CRYBG3, SETD3,
RP11-113D6.10, ZNF215, PKP1, MTMR6, ZNF587B, PUM3, MINAR1, MTMR7, METAP1, CCNJL, GPR156, GAREM2, TRUB1, SMC6, DOK5, FANCF, ZMPSTE24, EIF4G2, CNOT9, MSL2, RP11-701H24.9, CAVIN1, ARFGAP3, ATP2B4, RP11-343C2.11

Transcription factor: ZNF823 (zinc finger protein 823)
